# guanosine ribonucleotides de novo biosynthesis

Organism: Homo sapiens
Source: HumanCyc, ConsensusPathDB

Genes (13):
GUK1 NME5 NME3 IMPDH2 NME2P1 NME4 NME6 NME1-NME2 NME7 NME1 NME2 GMPS IMPDH1
